CA14
Homo sapiens, Harmonizome dataset Pathway Commons Protein-Protein Interactions

carbonic anhydrase XIV. Carbonic anhydrases (CAs) are a large family of zinc metalloenzymes that catalyze the reversible hydration of carbon dioxide. They participate in a variety of biological processes, including respiration, calcification, acid-base balance, bone resorption, and the formation of aqueous humor, cerebrospinal fluid, saliva, and gastric acid. They show extensive diversity in tissue distribution and in their subcellular localization. CA XIV is predicted to be a type I membrane protein and shares highest sequence similarity with the other transmembrane CA isoform, CA XII; however, they have different patterns of tissue-specific expression and thus may play different physiologic roles. [provided by RefSeq, Jul 2008] (NCBI Entrez Gene Database, 23632)

Link: http://www.ncbi.nlm.nih.gov/gene/23632
Set type: interacting protein
Association: protein-protein associations from low-throughput or high-throughput protein-protein interaction data
Measurement: association by data aggregation

Genes (1):
ZNF273
